Rheaume et al.Nat Commun.38, Retina
Mus musculus, CellMarker 2.0

Cell Ontology: CL:0000740
Papers: Single cell transcriptome profiling of retinal ganglion cells identifies cellular subtypes. Nature communications 2018 (PMID 30018341)
Tissue: Retina
Condition: normal

Marker genes (3):
- Slc35f3 (solute carrier family 35, member F3): single-cell sequencing (PMID 30018341)
- Atp6v1c2 (ATPase, H+ transporting, lysosomal V1 subunit C2): single-cell sequencing (PMID 30018341)
- Erbb4 (erb-b2 receptor tyrosine kinase 4): single-cell sequencing (PMID 30018341)
